# congenital generalized lipodystrophy type 2

Organism: Danio rerio
Source: Alliance of Genome Resources disease annotations
Evidence codes: IEA electronic annotation

A congenital generalized lipodystrophy that has material basis in an autosomal recessive mutation of BSCL2 on chromosome 11q12.3.

Associated genes (4):
- bscl2 (BSCL2 lipid droplet biogenesis associated, seipin): implicated via orthology, IEA based on BSCL2 (Hsa), Bscl2 (Mmu)
- bscl2l (BSCL2 lipid droplet biogenesis associated, seipin, like): implicated via orthology, IEA based on BSCL2 (Hsa), Bscl2 (Mmu)
- pparg (peroxisome proliferator-activated receptor gamma): implicated via orthology, IEA based on Pparg (Mmu)
- srebf1 (sterol regulatory element binding transcription factor 1): implicated via orthology, IEA based on SREBF1 (Hsa)

Identifier: DOID:0111136
Synonyms: Berardinelli-Seip congenital lipodystrophy type 2; Berardinelli-Seip syndrome; Berardinelli-Seip syndrome type 2; Brunzell syndrome BSCL2-related; CGL2; total lipodystrophy and acromegaloid gigantism
Parent terms: is a congenital generalized lipodystrophy
